Juvenile onset (part 1 of 2)
Homo sapiens, Human Phenotype Ontology gene annotations

Onset of signs or symptoms of disease between the age of 5 and 15 years.

Identifier: HP:0003621
Synonyms: Signs and symptoms begin before 15 years of age
Parent terms: is a Pediatric onset

Genes with this phenotype in their diseases (777):
- AAAS: triple-A syndrome (OMIM:231550, 8/14)
- AARS1: Charcot-Marie-Tooth disease axonal type 2N (OMIM:613287, 3/17)
- AARS2: leukoencephalopathy, progressive, with ovarian failure (OMIM:615889, 1/6)
- ABCA4: severe early-childhood-onset retinal dystrophy (OMIM:248200, 5/5); cone-rod dystrophy 3 (OMIM:604116, 10/12)
- ABCB1: ENCEPHALOPATHY, ACUTE TRANSIENT (OMIM:620950, 1/1)
- ABCC8: maturity-onset diabetes of the young type 12 (OMIM:621196, 1/2)
- ABCD3: (OMIM:621446, 1/12)
- ABHD12: PHARC syndrome (OMIM:612674, 6/18)
- ACO2: optic atrophy 9 (OMIM:616289, 1/2)
- ACP5: Spondyloenchondrodysplasia with immune dysregulation (OMIM:607944)
- ACTC1: dilated cardiomyopathy 1R (OMIM:613424, 2/5); hypertrophic cardiomyopathy 11 (OMIM:612098, 1/9)
- ACTN2 (actinin alpha 2): dilated cardiomyopathy 1AA (OMIM:612158, 1/1)
- ADA2: deficiency of adenosine deaminase 2 (OMIM:615688, 2/9)
- ADAM10: reticulate acropigmentation of Kitamura (OMIM:615537, 7/9)
- ADCY5: dyskinesia with orofacial involvement, autosomal dominant (OMIM:606703, 1/2)
- ADNP (activity dependent neuroprotector homeobox): ADNP-related multiple congenital anomalies - intellectual disability - autism spectrum disorder (OMIM:615873, 1/10)
- ADRA2A: lipodystrophy, familial partial, type 8 (OMIM:620679, 3/3)
- ADSS1: myopathy, distal, 5 (OMIM:617030, 4/4)
- AFG3L2: optic atrophy 12 (OMIM:618977, 4/13); spinocerebellar ataxia type 28 (OMIM:610246, 1/11)
- AGBL5: retinitis pigmentosa 75 (OMIM:617023, 3/3)
- AIRE: autoimmune polyendocrine syndrome type 1 (OMIM:240300, 18/43)
- AKAP9: long QT syndrome 11 (OMIM:611820, 1/1)
- ALDH18A1: autosomal recessive complex spastic paraplegia type 9B (OMIM:616586, 2/6); hereditary spastic paraplegia 9A (OMIM:601162)
- ALDH5A1: succinic semialdehyde dehydrogenase deficiency (OMIM:271980, 5/14)
- ALG6 (ALG6 alpha-1,3-glucosyltransferase): ALG6-congenital disorder of glycosylation 1C (OMIM:603147, 1/1)
- ALPK1: retinal dystrophy, optic nerve edema, splenomegaly, anhidrosis, and migraine headache syndrome (OMIM:614979)
- ALPK3: cardiomyopathy, familial hypertrophic 27 (OMIM:618052, 2/19)
- ANK1: hereditary spherocytosis type 1 (OMIM:182900, 2/13)
- ANKH: craniometaphyseal dysplasia, autosomal dominant (OMIM:123000, 1/1)
- ANKS6: nephronophthisis 16 (OMIM:615382, 3/7)
- ANLN (anillin, actin binding protein): focal segmental glomerulosclerosis 8 (OMIM:616032, 1/5)
- ANO10: autosomal recessive spinocerebellar ataxia 10 (OMIM:613728, 3/8)
- ANO3: dystonia 24 (OMIM:615034, 1/8)
- ANO5: gnathodiaphyseal dysplasia (OMIM:166260)
- ANOS1: hypogonadotropic hypogonadism 7 with or without anosmia (OMIM:146110, 2/2)
- AOPEP: dystonia 31 (OMIM:619565, 2/5)
- APRT: adenine phosphoribosyltransferase deficiency (OMIM:614723, 1/1)
- APTX: ataxia, early-onset, with oculomotor apraxia and hypoalbuminemia (OMIM:208920, 9/13)
- ARHGAP19: Charcot-Marie-Tooth disease type 2KK (OMIM:621466, 15/19)
- ARHGEF1: immunodeficiency 62 (OMIM:618459, 2/2)
- ARL3: retinitis pigmentosa 83 (OMIM:618173, 2/2)
- ARL6: Bardet-Biedl syndrome 1 (OMIM:209900, 5/9)
- ASAH1: spinal muscular atrophy-progressive myoclonic epilepsy syndrome (OMIM:159950, 5/6)
- ASS1: citrullinemia type I (OMIM:215700, 1/17)
- ATL1 (atlastin GTPase 1): hereditary spastic paraplegia 3A (OMIM:182600)
- ATL3: neuropathy, hereditary sensory, type 1F (OMIM:615632, 2/6)
- ATN1: dentatorubral-pallidoluysian atrophy (OMIM:125370, 5/18)
- ATP11A (ATPase phospholipid transporting 11A): auditory neuropathy, autosomal dominant 2 (OMIM:620384); hearing loss, autosomal dominant 84 (OMIM:619810)
- ATP13A2: Kufor-Rakeb syndrome (OMIM:606693, 1/3)
- ATP1A1: Charcot-Marie-tooth disease, axonal, type 2DD (OMIM:618036)
- ATP1A2: developmental and epileptic encephalopathy 98 (OMIM:619605, 3/6); migraine, familial hemiplegic, 2 (OMIM:602481, 3/7)
- ATP1A3: dystonia 12 (OMIM:128235, 4/18); cerebellar ataxia-areflexia-pes cavus-optic atrophy-sensorineural hearing loss syndrome (OMIM:601338, 2/10)
- ATP2A2: Rhabdomyolysis 2 (OMIM:621236, 8/14)
- ATP2B2: hearing loss, autosomal dominant 82 (OMIM:619804, 1/11)
- ATP2B3: X-linked progressive cerebellar ataxia (OMIM:302500)
- ATP5F1B: Dystonia 38, susceptibility to (OMIM:621502, 2/4)
- ATP6AP2: X-linked parkinsonism-spasticity syndrome (OMIM:300911, 1/5)
- ATP6V0A1: neurodevelopmental disorder with epilepsy and brain atrophy (OMIM:619971, 4/5)
- ATP6V0C (ATPase H+ transporting V0 subunit c): epilepsy, early-onset, 3, with or without developmental delay (OMIM:620465, 2/18)
- ATP7A: X-linked distal spinal muscular atrophy type 3 (OMIM:300489)
- ATP7B (ATPase copper transporting beta): Wilson disease (OMIM:277900, 20/30)
- ATP8B1: progressive familial intrahepatic cholestasis type 1 (OMIM:211600, 1/33)
- AXL: hypogonadotropic hypogonadism 7 with or without anosmia (OMIM:146110, 2/2)
- B2M: hypoproteinemia, hypercatabolic (OMIM:241600, 1/2)
- BAAT (bile acid-CoA:amino acid N-acyltransferase): bile acid conjugation defect 1 (OMIM:619232, 3/7)
- BAG3: myofibrillar myopathy 6 (OMIM:612954, 2/3)
- BAG5: cardiomyopathy, dilated, 2F (OMIM:619747)
- BBS1: Bardet-Biedl syndrome 1 (OMIM:209900, 5/9)
- BBS5: Bardet-Biedl syndrome 5 (OMIM:615983, 1/1)
- BFSP1: cataract 33 (OMIM:611391, 10/11)
- BICD2: autosomal dominant childhood-onset proximal spinal muscular atrophy with contractures (OMIM:615290, 1/12)
- BIN1: myopathy, centronuclear, 2 (OMIM:255200, 1/5)
- BMP15: ovarian dysgenesis 2 (OMIM:300510, 2/2)
- BSCL2: neuronopathy, distal hereditary motor, type 5C (OMIM:619112, 2/3); hereditary spastic paraplegia 17 (OMIM:270685, 1/1)
- BTK (Bruton tyrosine kinase): Bruton-type agammaglobulinemia (OMIM:300755, 3/41)
- C10orf71: dilated cardiomyopathy 10Q (OMIM:621251, 3/5)
- C19orf12: hereditary spastic paraplegia 43 (OMIM:615043, 4/4); neurodegeneration with brain iron accumulation 4 (OMIM:614298, 19/24)
- C1QBP: combined oxidative phosphorylation deficiency 33 (OMIM:617713, 1/4)
- C1QC: C1q Deficiency 3 (OMIM:620322, 1/1)
- C3: atypical hemolytic-uremic syndrome with C3 anomaly (OMIM:612925, 2/14)
- CACNA1A: spinocerebellar ataxia type 6 (OMIM:183086, 4/5); migraine, familial hemiplegic, 1 (OMIM:141500, 8/12)
- CACNA1C: long QT syndrome 8 (OMIM:618447, 5/7)
- CACNA1H: hyperaldosteronism, familial, type IV (OMIM:617027, 3/5)
- CACNB4 (calcium voltage-gated channel auxiliary subunit beta 4): episodic ataxia type 5 (OMIM:613855, 4/7); epilepsy, idiopathic generalized, susceptibility to, 9 (OMIM:607682, 2/6)
- CALM1: catecholaminergic polymorphic ventricular tachycardia 4 (OMIM:614916, 4/7)
- CALM2: long QT syndrome 15 (OMIM:616249, 1/5)
- CAP2: cardiomyopathy, dilated, 2I (OMIM:620462, 1/2)
- CAPN1: autosomal recessive spastic paraplegia type 76 (OMIM:616907, 3/4)
- CAPN3: autosomal recessive limb-girdle muscular dystrophy type 2A (OMIM:253600, 4/6); muscular dystrophy, limb-girdle, autosomal dominant 4 (OMIM:618129, 1/29)
- CAPRIN1: neurodegeneration, childhood-onset, with cerebellar ataxia and cognitive decline (OMIM:620636, 1/2)
- CARD10: immunodeficiency 89 and autoimmunity (OMIM:619632, 2/2)
- CARD9: predisposition to invasive fungal disease due to CARD9 deficiency (OMIM:212050)
- CARS2: combined oxidative phosphorylation defect type 27 (OMIM:616672, 2/2)
- CASK: anemia, nonspherocytic hemolytic, due to G6PD deficiency (OMIM:300908, 3/19)
- CASP10: autoimmune lymphoproliferative syndrome type 2A (OMIM:603909)
- CASQ2: catecholaminergic polymorphic ventricular tachycardia 1 (OMIM:604772, 1/4)
- CASR: epilepsy, idiopathic generalized, susceptibility to, 8 (OMIM:612899, 1/1); autosomal dominant hypocalcemia 1 (OMIM:601198, 1/7)
- CAV1: pulmonary hypertension, primary, 3 (OMIM:615343, 1/7)
- CAV3 (caveolin 3): distal myopathy Tateyama type (OMIM:614321, 1/1); long QT syndrome 9 (OMIM:611818, 4/6); rippling muscle disease 2 (OMIM:606072, 8/8)
- CBFB (core-binding factor subunit beta): cleidocranial dysplasia 2 (OMIM:620099, 2/7)
- CBLIF: hereditary intrinsic factor deficiency (OMIM:261000)
- CBS: classic homocystinuria (OMIM:236200, 4/4)
- CCDC141 (coiled-coil domain containing 141): hypogonadotropic hypogonadism 7 with or without anosmia (OMIM:146110, 2/2)
- CCDC28B: Bardet-Biedl syndrome 1 (OMIM:209900, 5/9)
- CCDC39: primary ciliary dyskinesia 14 (OMIM:613807, 4/11)
- CCDC50 (coiled-coil domain containing 50): autosomal dominant nonsyndromic hearing loss 44 (OMIM:607453, 18/18)
- CD19: immunodeficiency, common variable, 3 (OMIM:613493, 2/4)
- CD28 (CD28 molecule): immunodeficiency 123 with HPV-related verrucosis (OMIM:620901, 3/3)
- CD4: immunodeficiency 79 (OMIM:619238, 1/1)
- CD46: atypical hemolytic-uremic syndrome with MCP/CD46 anomaly (OMIM:612922, 1/2)
- CD55: protein-losing enteropathy (OMIM:226300, 2/9)
- CDH2: arrhythmogenic right ventricular dysplasia, familial, 14 (OMIM:618920, 3/7)
- CDSN: hypotrichosis 2 (OMIM:146520, 34/34)
- CEACAM16: hearing loss, autosomal recessive 113 (OMIM:618410, 7/7); autosomal dominant nonsyndromic hearing loss 4B (OMIM:614614, 10/10)
- CEBPE: immunodeficiency 108 (OMIM:260570, 1/3)
- CFAP410: axial spondylometaphyseal dysplasia (OMIM:602271, 2/7); Retinal Dystrophy with or without Macular Staphyloma (OMIM:617547, 1/3)
- CFH: complement factor H deficiency (OMIM:609814)
- CFI (complement factor I): complement factor I deficiency (OMIM:610984)
- CHD7: hypogonadotropic hypogonadism 7 with or without anosmia (OMIM:146110, 2/2)
- CHM (CHM Rab escort protein): choroideremia (OMIM:303100, 4/10)
- CHP1: spastic ataxia 9, autosomal recessive (OMIM:618438, 1/2)
- CHRNA1: myasthenic syndrome, congenital, 1A, slow-channel (OMIM:601462, 1/4)
- CHRNA2: autosomal dominant nocturnal frontal lobe epilepsy 4 (OMIM:610353, 8/10)
- CHST6: macular corneal dystrophy (OMIM:217800)
- CIB1: epidermodysplasia verruciformis, susceptibility to, 3 (OMIM:618267, 6/23)
- CIC: intellectual developmental disorder, autosomal dominant 45 (OMIM:617600, 1/5)
- CIDEC: CIDEC-related familial partial lipodystrophy (OMIM:615238, 1/1)
- CILK1: juvenile myoclonic epilepsy 10 (OMIM:617924, 10/13)
- CISD2: Wolfram syndrome 2 (OMIM:604928, 11/13)
- CLCN1: myotonia congenita, autosomal recessive (OMIM:255700); myotonia congenita, autosomal dominant (OMIM:160800)
- CLCN2: familial hyperaldosteronism type II (OMIM:605635, 1/1); leukoencephalopathy with mild cerebellar ataxia and white matter edema (OMIM:615651, 2/6)
- CLCN7: autosomal dominant osteopetrosis 2 (OMIM:166600)
- CLCNKB: Bartter disease type 3 (OMIM:607364, 3/17)
- CLDN16: renal hypomagnesemia 3 (OMIM:248250, 11/40)
- CLDN19: renal hypomagnesemia 5 with ocular involvement (OMIM:248190, 2/12)
- CLDN9 (claudin 9): hearing loss, autosomal recessive 116 (OMIM:619093, 3/3)
- CLN3: neuronal ceroid lipofuscinosis 3 (OMIM:204200, 1/1); retinitis pigmentosa 101 (OMIM:621548, 5/10)
- CLN5: neuronal ceroid lipofuscinosis 5 (OMIM:256731, 2/2)
- CLN8: neuronal ceroid lipofuscinosis 8 (OMIM:600143, 5/6)
- CNKSR2: intellectual developmental disorder, X-linked, syndromic, Houge type (OMIM:301008, 1/3)
- CNNM2: renal hypomagnesemia 6 (OMIM:613882, 2/3)
- CNTN2: epilepsy, familial adult myoclonic, 5 (OMIM:615400, 5/5)
- CNTNAP2: cortical dysplasia-focal epilepsy syndrome (OMIM:610042, 2/2)
- COL17A1: epithelial recurrent erosion dystrophy (OMIM:122400)
- COL2A1: spondyloepiphyseal dysplasia Stanescu type (OMIM:616583, 1/3); mild spondyloepiphyseal dysplasia due to COL2A1 mutation with early-onset osteoarthritis (OMIM:604864)
- COL4A3 (collagen type IV alpha 3 chain): Alport syndrome 3b, autosomal recessive (OMIM:620536, 4/6); Benign Familial Hematuria 2 (OMIM:620320, 6/9)
- COL6A3: dystonia 27 (OMIM:616411, 1/5)
- COL7A1: pretibial dystrophic epidermolysis bullosa (OMIM:131850, 1/1)
- COL9A1: epiphyseal dysplasia, multiple, 6 (OMIM:614135)
- COLQ (collagen like tail subunit of asymmetric acetylcholinesterase): congenital myasthenic syndrome 5 (OMIM:603034, 6/6)
- COQ4: Spastic Ataxia 10, Autosomal Recessive (OMIM:620666, 7/15); neonatal encephalomyopathy-cardiomyopathy-respiratory distress syndrome (OMIM:616276, 1/2)
- COQ6: familial steroid-resistant nephrotic syndrome with sensorineural deafness (OMIM:614650, 2/12)
- COQ7: autosomal recessive distal hereditary motor neuronopathy 9 (OMIM:620402, 6/6)
- COQ8B: nephrotic syndrome, type 9 (OMIM:615573, 8/15)
- COX18: Charcot-Marie-tooth disease axonal type 2MM (OMIM:621488, 4/8)
- COX20 (cytochrome c oxidase assembly factor COX20): mitochondrial complex IV deficiency, nuclear type 11 (OMIM:619054, 2/2)
- CPA6: familial temporal lobe epilepsy 5 (OMIM:614417, 2/4)
- CRB2: focal segmental glomerulosclerosis 9 (OMIM:616220, 1/4)
- CRYGS: cataract 20 multiple types (OMIM:116100, 18/18)
- CSF1R: brain abnormalities, neurodegeneration, and dysosteosclerosis (OMIM:618476)
- CST3: autosomal dominant adult-onset leukodystrophy without amyloid angiopathy (OMIM:621214, 6/14)
- CSTB: Unverricht-Lundborg syndrome (OMIM:254800, 29/29)
- CTNNA1: patterned macular dystrophy 2 (OMIM:608970, 1/9)
- CTNNA3: arrhythmogenic right ventricular dysplasia 13 (OMIM:615616, 2/2)
- CTNNB1: exudative vitreoretinopathy 7 (OMIM:617572)
- CTNS: juvenile nephropathic cystinosis (OMIM:219900, 2/2); ocular cystinosis (OMIM:219750, 2/4)
- CTSB: keratolytic winter erythema (OMIM:148370)
- CWC27: metaphyseal chondrodysplasia-retinitis pigmentosa syndrome (OMIM:250410, 4/8)
- CYBA: granulomatous disease, chronic, autosomal recessive, cytochrome b-negative (OMIM:233690)
- CYBB: granulomatous disease, chronic, X-linked (OMIM:306400)
- CYP11B1: glucocorticoid-remediable aldosteronism (OMIM:103900)
- CYP2U1: hereditary spastic paraplegia 56 (OMIM:615030, 1/7)
- CYP7B1: hereditary spastic paraplegia 5A (OMIM:270800, 6/16)
- DAAM2: nephrotic syndrome, type 24 (OMIM:619263, 2/4)
- DAB1: spinocerebellar ataxia type 37 (OMIM:615945, 14/30)
- DARS2: Charcot-Marie-tooth disease axonal type 2LL (OMIM:621485, 4/5)
- DBR1: encephalitis, acute, infection (viral)-induced, susceptibility to, 11 (OMIM:619441, 3/7)
- DCLRE1B: dyskeratosis congenita, autosomal recessive 8 (OMIM:620133, 2/3)
- DDB1 (damage specific DNA binding protein 1): White-Kernohan syndrome (OMIM:619426, 2/8)
- DDHD1: hereditary spastic paraplegia 28 (OMIM:609340, 2/3)
- DEF6: immunodeficiency 87 and autoimmunity (OMIM:619573, 3/4)
- DGKE: immunoglobulin-mediated membranoproliferative glomerulonephritis (OMIM:615008, 2/9)
- DHDDS: retinitis pigmentosa 59 (OMIM:613861, 3/3)
- DHFR: constitutional megaloblastic anemia with severe neurologic disease (OMIM:613839, 1/3)
- DHTKD1: Charcot-Marie-Tooth disease axonal type 2Q (OMIM:615025, 2/8)
- DIABLO (diablo IAP-binding mitochondrial protein): autosomal dominant nonsyndromic hearing loss 64 (OMIM:614152)
- DIAPH1: autosomal dominant nonsyndromic hearing loss 1 (OMIM:124900, 4/7)
- DIAPH3: autosomal dominant auditory neuropathy 1 (OMIM:609129)
- DKC1: dyskeratosis congenita, X-linked (OMIM:305000, 3/3); Cataracts, Hearing Impairment, Nephrotic Syndrome, and Enterocolitis 1 (OMIM:301108, 4/11)
- DMD (dystrophin): dilated cardiomyopathy 3B (OMIM:302045, 1/1)
- DNAH9: ciliary dyskinesia, primary, 40 (OMIM:618300, 2/4)
- DNAJC3: juvenile-onset diabetes mellitus-central and peripheral neurodegeneration syndrome (OMIM:616192, 2/5)
- DNAJC6: juvenile onset Parkinson disease 19A (OMIM:615528, 2/2)
- DNASE1L3: autosomal systemic lupus erythematosus type 16 (OMIM:614420, 8/17)
- DNM1L: optic atrophy 5 (OMIM:610708, 2/4)
- DNM2: autosomal dominant centronuclear myopathy (OMIM:160150, 1/4); Charcot-Marie-Tooth disease dominant intermediate B (OMIM:606482)
- DOCK11: autoinflammatory disease, multisystem, with immune dysregulation, X-linked (OMIM:301109, 6/8)
- DOK7: congenital myasthenic syndrome 10 (OMIM:254300)
- DPM3: DPM3-congenital disorder of glycosylation (OMIM:612937, 1/1)
- DPYD: dihydropyrimidine dehydrogenase deficiency (OMIM:274270, 5/18)
- DSC2: arrhythmogenic right ventricular dysplasia 11 (OMIM:610476, 1/7)
- DSG2: arrhythmogenic right ventricular dysplasia 10 (OMIM:610193, 2/8)
- DSP: keratosis palmoplantaris striata 2 (OMIM:612908)
- DUSP6: hypogonadotropic hypogonadism 7 with or without anosmia (OMIM:146110, 2/2)
- DUT: bone marrow failure and diabetes mellitus syndrome (OMIM:620044, 1/4)
- DYSF: autosomal recessive limb-girdle muscular dystrophy type 2B (OMIM:253601, 11/17); distal myopathy with anterior tibial onset (OMIM:606768)
- DZIP1L: polycystic kidney disease 5 (OMIM:617610, 2/7)
- EFHC1: juvenile absence epilepsy 1 (OMIM:607631, 2/2); juvenile myoclonic epilepsy (OMIM:254770)
- EGR2: Charcot-Marie-Tooth disease type 1D (OMIM:607678, 2/2)
- EIF2AK2: dystonia 33 (OMIM:619687, 4/11)
- EIF2AK4: pulmonary venoocclusive disease 2 (OMIM:234810, 2/24)
- EIF2B1 (eukaryotic translation initiation factor 2B subunit alpha): leukoencephalopathy with vanishing white matter 1 (OMIM:603896, frequent)
- EIF2B4: leukoencephalopathy with vanishing white matter 4 (OMIM:620314, 1/2)
- ELF4: autoinflammatory syndrome, familial, X-linked, Behcet-like 2 (OMIM:301074, 2/3)
- ELFN1: Dursun-Ozgul neurodevelopmental syndrome (OMIM:621344, 1/3)
- EMD: Emery-Dreifuss muscular dystrophy 1, X-linked (OMIM:310300, 11/11); dilated cardiomyopathy 3C (OMIM:301163, 1/1)
- ENPP1: hypophosphatemic rickets, autosomal recessive, 2 (OMIM:613312, 4/5)
- EPG5: neurodevelopmental disorder with parkinsonism or other movement abnormalities (OMIM:621506, 2/7)
- EPRS1: leukodystrophy, hypomyelinating, 15 (OMIM:617951, 1/4)
- ERCC4: xeroderma pigmentosum group F (OMIM:278760, 9/13)
- ERCC6L2: pancytopenia-developmental delay syndrome (OMIM:615715, 2/3)
- ERLIN1: hereditary spastic paraplegia 62 (OMIM:615681, 1/7)
- ERLIN2: spastic paraplegia 18a, autosomal dominant (OMIM:620512, 1/5)
- ESR1: estrogen resistance syndrome (OMIM:615363, 1/1)
- ETFA: multiple acyl-CoA dehydrogenase deficiency (OMIM:231680, 3/4)
- ETFB: multiple acyl-CoA dehydrogenase deficiency (OMIM:231680, 3/4)
- ETFDH: multiple acyl-CoA dehydrogenase deficiency (OMIM:231680, 3/4)
- EXT1: exostoses, multiple, type 1 (OMIM:133700, 2/2)
- EXT2: exostoses, multiple, type 2 (OMIM:133701, 3/9)
- EXTL3: immunoskeletal dysplasia with neurodevelopmental abnormalities (OMIM:617425, 3/9)
- FA2H: hereditary spastic paraplegia 35 (OMIM:612319, 2/9)
- FANCM: primary ovarian insufficiency 15 (OMIM:618096, 2/2)
- FBN1: ectopia lentis 1, isolated, autosomal dominant (OMIM:129600, 3/12)
- FBXL4: mitochondrial DNA depletion syndrome 13 (OMIM:615471, 2/38)
- FBXO7: parkinsonian-pyramidal syndrome (OMIM:260300, 2/2)
- FDPS: porokeratosis 9, multiple types (OMIM:616631, 1/4)
- FDX2: mitochondrial myopathy, episodic, with optic atrophy and reversible leukoencephalopathy (OMIM:251900, 1/1)
- FDXR: multiple mitochondrial dysfunctions syndrome 9B (OMIM:620887, 4/16); auditory neuropathy-optic atrophy syndrome (OMIM:617717, 5/8)
- FEZF1: hypogonadotropic hypogonadism 7 with or without anosmia (OMIM:146110, 2/2); hypogonadotropic hypogonadism 22 with or without anosmia (OMIM:616030, 1/4)
- FGF17: hypogonadotropic hypogonadism 7 with or without anosmia (OMIM:146110, 2/2)
- FGF8: hypogonadotropic hypogonadism 7 with or without anosmia (OMIM:146110, 2/2)
- FGFR1: hypogonadotropic hypogonadism 7 with or without anosmia (OMIM:146110, 2/2)
- FGFR3: hypochondroplasia (OMIM:146000, 1/1)
- FHL1 (four and a half LIM domains 1): reducing body myopathy 1B (OMIM:300718, 1/1)
- FIG4: bilateral parasagittal parieto-occipital polymicrogyria (OMIM:612691, 2/6)
- FKTN: dilated cardiomyopathy 1X (OMIM:611615, 2/6)
- FLNC: hypertrophic cardiomyopathy 26 (OMIM:617047, 2/7)
- FLRT3: hypogonadotropic hypogonadism 21 with or without anosmia (OMIM:615271); hypogonadotropic hypogonadism 7 with or without anosmia (OMIM:146110, 2/2)
- FN1: glomerulopathy with fibronectin deposits 2 (OMIM:601894)
- FOCAD: liver disease, severe congenital (OMIM:619991, 1/14)
- FOXC1: anterior segment dysgenesis 3 (OMIM:601631, 1/4)
- FOXD3: vitiligo (OMIM:607836)
- FOXL1: otosclerosis 11 (OMIM:620576, 2/8)
- FSHR: ovarian dysgenesis 1 (OMIM:233300)
- FTH1: neurodegeneration with brain iron accumulation 9 (OMIM:620669, 1/5)
- FTL: L-ferritin deficiency (OMIM:615604, 1/1)
- FXN: Friedreich ataxia 1 (OMIM:229300); Friedreich ataxia 2 (OMIM:601992)
- FYB1: thrombocytopenia 3 (OMIM:273900, 1/3)
- G6PD: anemia, nonspherocytic hemolytic, due to G6PD deficiency (OMIM:300908, 3/19)
- GAA: Pompe disease, late-onset (OMIM:621314, 1/9)
- GABRA3: epilepsy, X-linked 2, with or without impaired intellectual development and dysmorphic features (OMIM:301091, 4/14)
- GAL: familial temporal lobe epilepsy 8 (OMIM:616461, 2/2)
- GALNS: mucopolysaccharidosis type 4A (OMIM:253000)
- GALNT3: tumoral calcinosis, hyperphosphatemic, familial, 1 (OMIM:211900, 2/2)
- GAN: giant axonal neuropathy 1 (OMIM:256850)
- GANAB: polycystic kidney disease 3 with or without polycystic liver disease (OMIM:600666, 2/20)
- GBA2: hereditary spastic paraplegia 46 (OMIM:614409, 2/5)
- GCDH: glutaryl-CoA dehydrogenase deficiency (OMIM:231670, 3/52)
- GCK: hyperinsulinemic hypoglycemia, familial, 3 (OMIM:602485, 4/5); maturity-onset diabetes of the young type 2 (OMIM:125851, 7/7)
- GFAP: Alexander disease (OMIM:203450, 1/11)
- GFPT1: congenital myasthenic syndrome 12 (OMIM:610542, 1/4)
- GGCX: body skin hyperlaxity due to vitamin K-dependent coagulation factor deficiency (OMIM:610842, 1/1)
- GIMAP5 (GTPase, IMAP family member 5): portal hypertension, noncirrhotic, 2 (OMIM:619463, 4/5)
- GJC2: hereditary spastic paraplegia 44 (OMIM:613206, 2/3); lymphatic malformation 3 (OMIM:613480, 17/28)
- GK: inborn glycerol kinase deficiency (OMIM:307030, 1/4)
- GLA: Fabry disease (OMIM:301500)
- GLB1: mucopolysaccharidosis type 4B (OMIM:253010)
- GNAL: dystonia 25 (OMIM:615073)
- GNAS: McCune-Albright syndrome (OMIM:174800, 1/1); progressive osseous heteroplasia (OMIM:166350)
- GNB4: Charcot-Marie-Tooth disease dominant intermediate F (OMIM:615185, 4/7)
- GNPTAB: mucolipidosis type III, alpha/beta (OMIM:252600, 3/4)
- GNPTG: GNPTG-mucolipidosis (OMIM:252605, 3/3)
- GNRH1: hypogonadotropic hypogonadism 7 with or without anosmia (OMIM:146110, 2/2)
- GNRHR: hypogonadotropic hypogonadism 7 with or without anosmia (OMIM:146110, 2/2)
- GPNMB: amyloidosis, primary localized cutaneous, 3 (OMIM:617920, 6/9)
- GTPBP3: combined oxidative phosphorylation defect type 23 (OMIM:616198, 1/11)
- GUK1: mitochondrial DNA depletion syndrome-21 (OMIM:621071, 1/4)
- GYS1: glycogen storage disease due to muscle and heart glycogen synthase deficiency (OMIM:611556, 1/3)
- H6PD: cortisone reductase deficiency 1 (OMIM:604931, 1/4)
- HADHB: mitochondrial trifunctional protein deficiency 2 (OMIM:620300, 1/5)
- HAVCR2: subcutaneous panniculitis-like T-cell lymphoma (OMIM:618398, 7/16)
- HCN4: sick sinus syndrome 2, autosomal dominant (OMIM:163800, 7/7)
- HGSNAT: mucopolysaccharidosis type 3C (OMIM:252930, 2/8)
- HINT1: Gamstorp-Wohlfart syndrome (OMIM:137200, 44/50)
- HK1: retinitis pigmentosa 79 (OMIM:617460, 1/8); Charcot-Marie-Tooth disease type 4G (OMIM:605285, 31/31)
- HMBS: LEUKOENCEPHALOPATHY, PORPHYRIA-RELATED (OMIM:620711, 1/1)
- HMGCR (3-hydroxy-3-methylglutaryl-CoA reductase): muscular dystrophy, limb-girdle, autosomal recessive 28 (OMIM:620375, 1/1)
- HMGCS2: 3-hydroxy-3-methylglutaryl-CoA synthase deficiency (OMIM:605911, 1/29)
- HNRNPA2B1: oculopharyngeal muscular dystrophy 2 (OMIM:620460, 2/7)
- HPCA: torsion dystonia 2 (OMIM:224500, 4/4)
- HPDL: spastic paraplegia 83, autosomal recessive (OMIM:619027, 5/5)
- HPRT1: Lesch-Nyhan syndrome (OMIM:300322, 7/23)
- HPS3: Hermansky-Pudlak syndrome 3 (OMIM:614072, 1/1)
- HPS5: Hermansky-Pudlak syndrome 5 (OMIM:614074, 1/4)
- HROB: Ovarian Dysgenesis 11 (OMIM:620897, 2/2)
- HS6ST1: hypogonadotropic hypogonadism 7 with or without anosmia (OMIM:146110, 2/2)
- HSCB: anemia, sideroblastic, 5 (OMIM:619523, 1/1)
- HSD11B1: cortisone reductase deficiency 2 (OMIM:614662, 2/2)
- HSPB8 (heat shock protein family B (small) member 8): myopathy, myofibrillar, 13, with rimmed vacuoles (OMIM:621078, 1/1); Charcot-Marie-Tooth disease axonal type 2L (OMIM:608673)
- HTRA1: cerebral arteriopathy, autosomal recessive, with subcortical infarcts and leukoencephalopathy 2 (OMIM:600142, 5/6)
- HYAL1: mucopolysaccharidosis type 9 (OMIM:601492, 3/4)
- HYDIN: primary ciliary dyskinesia 5 (OMIM:608647, 2/9)
- IBA57: hereditary spastic paraplegia 74 (OMIM:616451)
- IDH3A (isocitrate dehydrogenase (NAD(+)) 3 catalytic subunit alpha): retinitis pigmentosa 90 (OMIM:619007, 5/7)
- IDS: mucopolysaccharidosis type 2 (OMIM:309900, 3/79)
- IFIH1: Singleton-Merten syndrome 1 (OMIM:182250, 1/11)
- IFNAR1: immunodeficiency 106, susceptibility to viral infections (OMIM:619935, 1/2)
- IFT140: retinitis pigmentosa 80 (OMIM:617781, 3/8)
- IGHMBP2: Charcot-Marie-Tooth disease axonal type 2S (OMIM:616155, 7/15)
- IKZF1: pancytopenia due to IKZF1 mutations (OMIM:616873, 4/19)
- IKZF2: immunodysregulation with variable immunodeficiency and autoimmunity (OMIM:621233, 1/2)
- IL36RN: psoriasis 14, pustular (OMIM:614204, 2/14)
- IL6ST: hyper-IgE recurrent infection syndrome 4A, autosomal dominant (OMIM:619752, 1/11)
- IMPG2: retinitis pigmentosa 56 (OMIM:613581, 3/6)
- INF2: Charcot-Marie-Tooth disease dominant intermediate E (OMIM:614455, 5/12)
- INSR: hyperinsulinism due to INSR deficiency (OMIM:609968, 6/10)
- IRF2BPL: neurodevelopmental disorder with regression, abnormal movements, loss of speech, and seizures (OMIM:618088, 2/7)
- IRF3: encephalopathy, acute, infection-induced (herpes-specific), susceptibility to, 7 (OMIM:616532, 1/1)
- ISCU: hereditary myopathy with lactic acidosis due to ISCU deficiency (OMIM:255125)
- ITK: lymphoproliferative syndrome 1 (OMIM:613011, 4/4)
- ITPR1: spinocerebellar ataxia type 15/16 (OMIM:606658)
- ITPR3: immunodeficiency 133 (OMIM:621254, 1/5)
- JAG2: muscular dystrophy, limb-girdle, autosomal recessive 27 (OMIM:619566, 2/12)
- KCNA1: episodic ataxia type 1 (OMIM:160120)
- KCNC1: progressive myoclonic epilepsy type 7 (OMIM:616187, 14/15)
- KCND3: spinocerebellar ataxia type 19/22 (OMIM:607346, 1/21)
- KCNJ2: short QT syndrome type 3 (OMIM:609622, 1/1); Andersen-Tawil syndrome (OMIM:170390, 1/2)
- KCNK3: pulmonary hypertension, primary, 4 (OMIM:615344, 1/7)
- KCNMA1: generalized epilepsy-paroxysmal dyskinesia syndrome (OMIM:609446, 5/13)
- KCNN2: myoclonic dystonia 34 (OMIM:619724, 5/5)
- KCNQ1: atrial fibrillation, familial, 3 (OMIM:607554, 1/6)
- KCNT1: autosomal dominant nocturnal frontal lobe epilepsy 5 (OMIM:615005)
- KCTD17: myoclonic dystonia 26 (OMIM:616398, 5/8)
- KDM6A: Kabuki syndrome 1 (OMIM:147920, 4/14)
- KIF12: cholestasis, progressive familial intrahepatic, 8 (OMIM:619662, 2/9)
- KIF1A: hereditary spastic paraplegia 30B (OMIM:620607, 3/7); neuropathy, hereditary sensory, type 2C (OMIM:614213, 7/8)
- KIF1C: spastic ataxia 2 (OMIM:611302, 1/7)
- KIRREL1: nephrotic syndrome, type 23 (OMIM:619201, 1/2)
- KISS1: hypogonadotropic hypogonadism 7 with or without anosmia (OMIM:146110, 2/2); hypogonadotropic hypogonadism 13 with or without anosmia (OMIM:614842, 4/4)
- KISS1R: hypogonadotropic hypogonadism 7 with or without anosmia (OMIM:146110, 2/2); hypogonadotropic hypogonadism 8 with or without anosmia (OMIM:614837, 6/6)
- KIZ (kizuna centrosomal protein): retinitis pigmentosa 69 (OMIM:615780, 3/3)
- KLF1: anemia, congenital dyserythropoietic, type IVa (OMIM:613673, 1/1)
- KMT2B: dystonia 28, childhood-onset (OMIM:617284, 4/6)
- KMT2D (lysine methyltransferase 2D): Kabuki syndrome 1 (OMIM:147920, 4/14)
- KPTN: macrocephaly-developmental delay syndrome (OMIM:615637, 1/2)
- KRT16: palmoplantar keratoderma, nonepidermolytic, focal 1 (OMIM:613000)
- LAMA2: muscular dystrophy, limb-girdle, autosomal recessive 23 (OMIM:618138, 1/5)
- LAMB2: LAMB2-related infantile-onset nephrotic syndrome (OMIM:614199, 2/9)
- LAMC3: occipital pachygyria and polymicrogyria (OMIM:614115, 3/3)
- LAMP2: Danon disease (OMIM:300257, 1/2)
- LDB3: cardiomyopathy, dilated, 2l (OMIM:621237, 1/4)
- LDHA: glycogen storage disease due to lactate dehydrogenase M-subunit deficiency (OMIM:612933)
- LGI1: epilepsy, familial temporal lobe, 1 (OMIM:600512, 4/12)
- LIG3 (DNA ligase 3): mitochondrial DNA depletion syndrome 20 (mngie type) (OMIM:619780, 3/7)
- LIM2 (lens intrinsic membrane protein 2): cataract 19 multiple types (OMIM:615277, 4/11)
- LIPA: lysosomal acid lipase deficiency (OMIM:278000, 2/4)
- LITAF: Charcot-Marie-Tooth disease type 1C (OMIM:601098, 1/2)
- LMBRD1: methylmalonic aciduria and homocystinuria type cblF (OMIM:277380, 1/12)
- LMNA: congenital muscular dystrophy due to LMNA mutation (OMIM:613205, 2/5); familial partial lipodystrophy, Dunnigan type (OMIM:151660, 5/9); Emery-Dreifuss muscular dystrophy 2, autosomal dominant (OMIM:181350, 11/40); 1 more
- LMNB2: progressive myoclonic epilepsy type 9 (OMIM:616540, 1/2); lipodystrophy, partial, acquired, susceptibility to (OMIM:608709, 1/1)
- LMX1B: Salcedo Syndrome (OMIM:256020, 3/11)
- LOX: aortic aneurysm, familial thoracic 10 (OMIM:617168, 2/10)
- LPIN1: myoglobinuria, acute recurrent, autosomal recessive (OMIM:268200, 1/3)
- LRIG2: urofacial syndrome 2 (OMIM:615112, 3/5)
- LRP12: oculopharyngodistal myopathy 1 (OMIM:164310, 1/3)
- LRP6: (OMIM:621268, 4/5)
- LTBP2: microspherophakia and/or megalocornea, with ectopia lentis and with or without secondary glaucoma (OMIM:251750, 5/5)
- LYRM7: mitochondrial complex III deficiency nuclear type 8 (OMIM:615838, 3/6)
- MACF1: lissencephaly 9 with complex brainstem malformation (OMIM:618325, 1/9)
- MAF (MAF bZIP transcription factor): cataract 21 multiple types (OMIM:610202, 7/8)
- MAFA: Islet Cell Adenomatosis (OMIM:147630, 1/24)
- MAFB: multicentric carpo-tarsal osteolysis with or without nephropathy (OMIM:166300, 5/16)
- MAGT1: X-linked immunodeficiency with magnesium defect, Epstein-Barr virus infection and neoplasia (OMIM:300853, 1/2)
- MANF: diabetes, deafness, developmental delay, and short stature syndrome (OMIM:620651, 1/2)
- MAP1B: hearing loss, autosomal dominant 83 (OMIM:619808, 2/7)
- MAP3K3: cerebral cavernous malformations 5 (OMIM:621032)
- MAPKBP1: nephronophthisis 20 (OMIM:617271)
- MARCHF6: familial adult myoclonic epilepsy 3 (OMIM:613608, 2/10)
- MARS2: spastic ataxia 3 (OMIM:611390, 10/54)
- MBD4: tumor predisposition syndrome 2 (OMIM:619975, 1/7)
- MCAT: optic atrophy 15 (OMIM:620583, 2/2)
- MCCC1: 3-methylcrotonyl-CoA carboxylase 1 deficiency (OMIM:210200, 1/5)
- MCCC2 (methylcrotonyl-CoA carboxylase subunit 2): 3-methylcrotonyl-CoA carboxylase 2 deficiency (OMIM:210210, 1/5)
